Organism: Homo sapiens
Source: Rat Genome Database disease ontology annotations
Evidence codes: EXP inferred from experiment; IAGP association of genotype and phenotype; IEP expression pattern; ISO sequence orthology

Genes annotated directly (30):
- AGXT (alanine--glyoxylate aminotransferase): IAGP from ClinVar PMID:25741868
- ASPG (asparaginase): EXP from CTD PMID:2187653
- BBS10 (Bardet-Biedl syndrome 10): IAGP from ClinVar PMID:25741868
- C3 (complement C3): IEP PMID:10955930
- CLCN5 (Cl-/H+ antiporter 5): IAGP from ClinVar PMID:25741868
- CLCNKB (chloride voltage-gated channel Kb): IAGP from ClinVar PMID:25741868
- COL4A1 (collagen type IV alpha 1 chain): IAGP from ClinVar; IAGP from ClinVar PMID:16598045; IAGP from ClinVar PMID:19344236
- COL4A3 (collagen type IV alpha 3 chain): IAGP PMID:19357112; IAGP from ClinVar PMID:25741868
- COL4A4 (collagen type IV alpha 4 chain): IAGP from ClinVar; IAGP from ClinVar PMID:12028435; IAGP from ClinVar PMID:16199547; 6 more
- COL4A5 (collagen type IV alpha 5 chain): IAGP from ClinVar; IAGP from ClinVar PMID:10561141; IAGP from ClinVar PMID:10752524; 8 more | onset, ISO PMID:34675305
- COL7A1 (collagen type VII alpha 1 chain): IAGP from ClinVar PMID:10504458; IAGP from ClinVar PMID:11710955
- CUBN (cubilin): IAGP from ClinVar; IAGP from ClinVar PMID:25741868
- CYP11B2 (cytochrome P450 family 11 subfamily B member 2): IAGP from ClinVar PMID:25741868
- CYP1A1 (cytochrome P450 family 1 subfamily A member 1): EXP from CTD PMID:29027484
- DYNC2I1 (dynein 2 intermediate chain 1): IAGP from ClinVar PMID:25741868
- F7 (coagulation factor VII): EXP from CTD PMID:17133240
- FAN1 (FANCD2 and FANCI associated nuclease 1): IAGP from ClinVar PMID:25741868
- FBN2 (fibrillin 2): IAGP from ClinVar PMID:28492532
- FOS (Fos proto-oncogene, AP-1 transcription factor subunit): treatment, ISO PMID:22634839
- HBB (hemoglobin subunit beta): IAGP from ClinVar PMID:11830454
- ITGA2B (integrin subunit alpha 2b): IAGP from ClinVar PMID:11798398
- LAMA5 (laminin subunit alpha 5): IAGP from ClinVar PMID:25741868
- LMX1B (LIM homeobox transcription factor 1 beta): EXP from CTD PMID:19147669
- NOD2 (nucleotide binding oligomerization domain containing 2): IAGP from ClinVar PMID:11385576; IAGP from ClinVar PMID:25741868
- PKD1 (polycystin 1, transient receptor potential channel interacting): IAGP from ClinVar PMID:25741868
- PLAU (plasminogen activator, urokinase): EXP from CTD PMID:8225663
- POMC (proopiomelanocortin): EXP from CTD PMID:1267567
- PTPRO (protein tyrosine phosphatase receptor type O): IAGP from ClinVar PMID:25741868
- UMOD (uromodulin): IAGP from ClinVar; IAGP from ClinVar PMID:25741868
- UPK2 (uroplakin 2): EXP from CTD PMID:26424769

Genes annotated directly: IAGP from ClinVar (4):
- CD46 (CD46 molecule)
- LPA (lipoprotein(a))
- NOTCH2 (notch receptor 2)
- PRPS1 (phosphoribosyl pyrophosphate synthetase 1)

Further genes annotated to more specific terms (5):
SLC34A1 NPHS2 NEK8 PLCE1 MYO1E

Disease: Hematuria
Presence of blood in the urine.
Identifier: DOID:9000363
Synonyms: Hematurias
Parent terms: is a Urination Disorders; is a Hemorrhage
Child terms with annotated genes: benign familial hematuria (13)
